GO term: thyroid hormone catabolic process
Species: Sus scrofa
Database: Gene Ontology annotations
Description: The chemical reactions and pathways resulting in the breakdown of any of the compounds secreted by the thyroid gland, largely thyroxine and triiodothyronine.
Identifier: GO:0042404
Synonyms: thyroid hormone breakdown; thyroid hormone catabolism; thyroid hormone degradation
Parent terms: is a phenol-containing compound catabolic process; is a modified amino acid catabolic process; is a thyroid hormone metabolic process; is a hormone catabolic process
Aspect: biological process
Evidence codes: IDA direct assay; IEA electronic annotation

Genes annotated directly (3):
- DIO1 (iodothyronine deiodinase 1): involved in, IDA PMID:15192045; IEA
- DIO3 (iodothyronine deiodinase 3): involved in, IDA PMID:15192045; IEA
- DIO2 (iodothyronine deiodinase 2): involved in, IDA PMID:15192045; IEA
